Compound: Benzhydroxamic Acid
Species: Homo sapiens
Database: Probes & Drugs

Targets (14):
- ALOX15 (arachidonate 15-lipoxygenase): biochemical pActivity 4.5
- CA1 (carbonic anhydrase 1): biochemical pActivity 4.08
- CA12 (carbonic anhydrase 12): biochemical pActivity 5.02
- CA9 (carbonic anhydrase 9): biochemical pActivity 4.34
- HDAC1 (histone deacetylase 1): biochemical pActivity 4.7; cellular pActivity 4.6
- HDAC2 (histone deacetylase 2): biochemical pActivity 5.1
- HDAC3 (histone deacetylase 3): biochemical pActivity 5.11
- HDAC6 (histone deacetylase 6): biochemical pActivity 6.94; cellular pActivity 5.74
- HDAC7 (histone deacetylase 7): biochemical pActivity 4.81
- HDAC8 (histone deacetylase 8): biochemical pActivity 5.72
- HSD17B10 (hydroxysteroid 17-beta dehydrogenase 10): biochemical pActivity 4.5
- IDO1 (indoleamine 2,3-dioxygenase 1): biochemical pActivity 4.8
- MDLA: biochemical pActivity 4.92
- NCOR2 (nuclear receptor corepressor 2): cellular pActivity 4.14
